Organism: Mus musculus
Source: Gene Ontology annotations
Aspect: biological process
Evidence codes: IBA biological aspect of ancestor; IEA electronic annotation; IMP mutant phenotype; ISO sequence orthology

Genes annotated directly (12):
- Tacr1 (tachykinin receptor 1): involved in, ISO; IEA
- Ptpn11 (protein tyrosine phosphatase, non-receptor type 11): acts upstream of or within, IMP PMID:15520383
- Edn1 (endothelin 1): involved in, IEA; ISO
- Creb1 (cAMP responsive element binding protein 1): acts upstream of or within, IMP (positively regulates hormone secretion) PMID:16141355
- Kiss1r (KISS1 receptor): involved in, IBA; ISO
- Sox11 (SRY (sex determining region Y)-box 11): involved in, IMP PMID:21527504
- Nmb (neuromedin B): involved in, IBA; ISO
- Ghrh (growth hormone releasing hormone): acts upstream of or within, IMP (positively regulates hormone secretion) PMID:15985453; IMP (positively regulates hormone secretion) PMID:16246898; IMP PMID:9348175
- P2ry1 (purinergic receptor P2Y, G-protein coupled 1): involved in, ISO; IEA
- Ghrhr (growth hormone releasing hormone receptor): acts upstream of or within, IMP (positively regulates hormone secretion) PMID:7679139
- Edn3 (endothelin 3): involved in, IEA; ISO
- Nmu (neuromedin U): involved in, ISO; IEA

Genes annotated directly: involved in, ISO (5):
- Nell2 (NEL-like 2)
- Pmch (pro-melanin-concentrating hormone)
- Edn2 (endothelin 2)
- Cntf (ciliary neurotrophic factor)
- Snap25 (synaptosomal-associated protein 25)

Further genes annotated to more specific terms (183):
Aacs, Abat, Abcc8, Abcg1, Acsl4, Acvr2a, Adcy8, Adcyap1, Agt, Aimp1, Aldoa, Apln, Arhgef7, Arrb1, Atg7, Bad, Baiap3, Bglap2, Blk, Bmp6, C1qtnf1, C1qtnf12, C1qtnf3, C2cd2l, Cacna1c,
Cacna1d, Cacna1e, Cacna2d1, Cacng4, Camk2n1, Camp, Capn10, Cartpt, Cask, Casr, Cckar, Cckbr, Cd38, Clcf1, Crh, Crhr1, Crhr2, Cyp19a1, Cyp27b1, Cyp2j5, Dab2, Doc2b, Drd2, Dynll1, Ecrg4,
Efna5, Egfr, Ffar1, Ffar4, Fga, Fgb, Fgfr1, Fgfr4, Fgg, Foxl2, Fto, Gabbr1, Gal, Galr1, Gcg, Gck, Ghrl, Gip, Gipr, Gja1, Glp1r, Glrx, Glud1, Glul, Gnaq,
Gnas, Gper1, Gpld1, Gpr27, Gpr39, Gpr68, Gprc6a, Grp, Hcar2, Hcfc1, Hfe, Hif1a, Hnf1a, Ildr1, Inhbb, Irs1, Irs2, Isl1, Itsn1, Jak2, Kif5b, Kiss1, Lep, Lepr, Lif,
Lrp1, Lrrc8a, Mcu, Mfn2, Mlxipl, Mpc2, Mrgpre, Myb, Myh9, Myrip, Nadk, Ncoa6, Neurod1, Nkx3-1, Nkx6-1, Nlgn2, Nnat, Nr0b2, Nr1h4, Nucb2, Oga, Osbp, Oxct1, Pck2, Pdx1,
Pex5l, Pfkfb1, Pfkfb2, Pfkm, Pla2g3, Pla2g6, Ppard, Pparg, Ppp3cb, Prkce, Prkd1, Prkn, Psmd9, Ptger3, Ptger4, Rab8b, Rac1, Rasl10b, Rbp4, Retn, Rfx6, Rph3al, Runx1, Sct, Selenot,
Serp1, Sirt1, Sirt3, Sirt6, Slc25a12, Slc2a2, Slc30a8, Smad4, Snx4, Sox4, Spp1, Stx4a, Sybu, Tac1, Tacr3, Tardbp, Tcf7l2, Tfr2, Tm7sf3, Tmf1, Tnfsf11, Trh, Trpa1, Trpm2, Trpm4,
Trpm5, Tunar, Ucn, Ucn3, Vamp7, Vamp8, Vdr, Vsnl1

GO term: positive regulation of hormone secretion
Any process that activates or increases the frequency, rate or extent of the regulated release of a hormone from a cell.
Identifier: GO:0046887
Synonyms: up regulation of hormone secretion; up-regulation of hormone secretion; upregulation of hormone secretion
Parent terms: is a positive regulation of cell communication; is a positive regulation of signaling; is a regulation of hormone secretion; is a positive regulation of secretion by cell
Regulates: positively regulates hormone secretion
Child terms with annotated genes: positive regulation of gonadotropin secretion (9); positive regulation of adiponectin secretion (3); positive regulation of peptide hormone secretion (152); positive regulation of histamine secretion by mast cell (4); positive regulation of parathyroid hormone secretion (4); positive regulation of steroid hormone secretion (16); positive regulation of testosterone secretion (4)
